# clomipramine

Organism: Homo sapiens
Source: Harmonizome dataset Guide to Pharmacology Chemical Ligands of Receptors
Set type: ligand (chemical)
Association: receptor-ligand (chemical) associations by expert curation
Measurement: association by literature curation

A dibenzoazepine that is 10,11-dihydro-5H-dibenzo[b,f]azepine which is substituted by chlorine at position 3 and in which the hydrogen attached to the nitrogen is replaced by a 3-(dimethylamino)propyl group. One of the more sedating tricyclic antidepressants, it is used as the hydrochloride salt for the treatment of depression as well as obsessive-compulsive disorder and phobias. (Chemical Entities of Biological Interest Ontology, CHEBI_47780)

Genes (3):
- KCNJ5 (potassium inwardly rectifying channel subfamily J member 5)
- KCNJ6 (potassium inwardly rectifying channel subfamily J member 6)
- SLC6A4 (solute carrier family 6 member 4)

Link: http://www.guidetopharmacology.org/GRAC/LigandDisplayForward?ligandId=2398
